MASP1
Homo sapiens, miEAA, NPInter mature

microRNAs (30):
hsa-miR-520b-3p, hsa-miR-320e, hsa-miR-3116, hsa-miR-373-3p, hsa-miR-302c-3p, hsa-miR-455-3p, hsa-miR-570-3p, hsa-miR-302e, hsa-miR-520a-3p, hsa-miR-591, hsa-miR-424-3p, hsa-miR-98-5p, hsa-miR-520d-3p, hsa-miR-4458, hsa-miR-3161, hsa-miR-4500, hsa-miR-302b-3p, hsa-miR-520c-3p, hsa-miR-555, hsa-miR-372-3p, hsa-miR-302a-3p, hsa-miR-520e-3p, hsa-miR-675-3p, hsa-miR-302d-3p, hsa-miR-519a-3p,
hsa-miR-31-3p, hsa-miR-519b-3p, hsa-miR-29c-3p, hsa-miR-1972, hsa-miR-633
